# GATA26 (AT4G17570)

Organism: Arabidopsis thaliana
Source: AGRIS AtRegNet

Confirmed direct targets, PMID 25533953 (1):
- GUT2 (Exostosin family protein)
